PMC7108389 F3
Homo sapiens, Enrichr library PFOCR Pathways 2023

Study: PMC7108389
Set type: genes read from a pathway figure of a published paper
Resource: https://pfocr.wikipathways.org/

Genes (14):
TRADD FADD RIPK1 STAT2 TYK2 USP18 STAT1 JAK1 USP25 IRF9 TRAF2 TAB1 TRAF6 CYLD
